Premature ventricular contraction
Homo sapiens, Human Phenotype Ontology gene annotations

Premature ventricular contractions (PVC) or ventricular extrasystoles are premature contractions of the heart that arise in response to an impulse in the ventricles rather than the normal impulse from the sinoatrial (SA) node.

Identifier: HP:0006682
Synonyms: Extra heart beat; Premature ventricular beat; Premature ventricular contractions; Ventricular ectopics; Ventricular extrasystoles; Ventricular premature beat
Parent terms: is a Ventricular arrhythmia
Child terms with annotated genes: Bidirectional ventricular ectopy (2); Polymorphic and polytopic ventricular extrasystoles (3); Ventricular couplet (3); Ventricular bigeminy (4)

Genes with this phenotype in their diseases (31):
- ALPK3 (alpha kinase 3): cardiomyopathy, familial hypertrophic 27 (OMIM:618052, 1/16)
- CACNA1S (calcium voltage-gated channel subunit alpha1 S): Malignant hyperthermia of anesthesia (ORPHA:423, occasional)
- CALM1 (calmodulin 1): catecholaminergic polymorphic ventricular tachycardia 4 (OMIM:614916, 1/1)
- CALM2 (calmodulin 2): long QT syndrome 15 (OMIM:616249, 2/5)
- CDH2 (cadherin 2): arrhythmogenic right ventricular dysplasia, familial, 14 (OMIM:618920, 2/7)
- CNBP (CCHC-type zinc finger nucleic acid binding protein): myotonic dystrophy type 2 (OMIM:602668, 1/1)
- DEPDC5 (DEP domain containing 5, GATOR1 subcomplex subunit): developmental and epileptic encephalopathy 111 (OMIM:620504, 1/1)
- DOHH (deoxyhypusine hydroxylase): neurodevelopmental disorder with microcephaly, cerebral atrophy, and visual impairment (OMIM:620066, 1/5)
- DPP6 (dipeptidyl peptidase like 6): ventricular fibrillation, paroxysmal familial, 2 (OMIM:612956)
- DSG2 (desmoglein 2): arrhythmogenic right ventricular dysplasia 10 (OMIM:610193, 5/8)
- DSP (desmoplakin): arrhythmogenic right ventricular dysplasia 8 (OMIM:607450, 5/11)
- EMD (emerin): dilated cardiomyopathy 3C (OMIM:301163, 6/6)
- JUP (junction plakoglobin): Naxos disease (OMIM:601214, 24/26)
- KCNE1 (potassium voltage-gated channel subfamily E regulatory subunit 1): Jervell and Lange-Nielsen syndrome 2 (OMIM:612347, 1/1)
- KCNJ2 (potassium inwardly rectifying channel subfamily J member 2): Andersen-Tawil syndrome (ORPHA:37553, occasional)
- KCNJ5 (potassium inwardly rectifying channel subfamily J member 5): Andersen-Tawil syndrome (ORPHA:37553, occasional)
- MYZAP (myocardial zonula adherens protein): cardiomyopathy, dilated, 2K (OMIM:620894, 1/2)
- NAA10 (N-alpha-acetyltransferase 10, NatA catalytic subunit): Ogden syndrome (OMIM:300855)
- NFIX (nuclear factor I X): Marshall-Smith syndrome (OMIM:602535, 1/17)
- PKP2 (plakophilin 2): arrhythmogenic right ventricular dysplasia 9 (OMIM:609040, 13/18)
- POPDC2 (popeye domain cAMP effector 2): Cardiac Conduction Disease with or without Dilated Cardiomyopathy 2 (OMIM:621367, 1/6)
- RYR1 (ryanodine receptor 1): Malignant hyperthermia of anesthesia (ORPHA:423, occasional)
- SCN5A (sodium voltage-gated channel alpha subunit 5): dilated cardiomyopathy 1E (OMIM:601154, 1/21)
- SLC25A20 (solute carrier family 25 member 20): carnitine-acylcarnitine translocase deficiency (OMIM:212138)
- TANGO2 (transport and golgi organization 2 homolog): recurrent metabolic encephalomyopathic crises-rhabdomyolysis-cardiac arrhythmia-intellectual disability syndrome (OMIM:616878, 1/12)
- TECRL (trans-2,3-enoyl-CoA reductase like): catecholaminergic polymorphic ventricular tachycardia 3 (OMIM:614021, 1/1)
- TMEM43 (transmembrane protein 43): arrhythmogenic right ventricular dysplasia 5 (OMIM:604400)
- TNNI3K (TNNI3 interacting kinase): cardiac conduction disease with or without dilated cardiomyopathy 1 (OMIM:616117)
- TOR1AIP1 (torsin 1A interacting protein 1): autosomal recessive limb-girdle muscular dystrophy type 2Y (OMIM:617072, 1/2)
- TRDN (triadin): catecholaminergic polymorphic ventricular tachycardia 5 (OMIM:615441, 3/3)
- VEZF1 (vascular endothelial zinc finger 1): cardiomyopathy, dilated, 100 (OMIM:620247, 2/8)

Further genes annotated to more specific terms (5):
- RYR2 (ryanodine receptor 2)
- HCN4 (hyperpolarization activated cyclic nucleotide gated potassium channel 4)
- PPP1R13L (protein phosphatase 1 regulatory subunit 13 like)
- CASQ2 (calsequestrin 2)
- POLG2 (DNA polymerase gamma 2, accessory subunit)
